Organism: Homo sapiens
Source: miEAA, NPInter mature

microRNAs (20):
- hsa-miR-1293
- hsa-miR-2276-3p
- hsa-miR-148b-3p
- hsa-miR-544b
- hsa-miR-766-3p
- hsa-miR-181c-3p
- hsa-miR-543
- hsa-miR-4267
- hsa-miR-181a-3p
- hsa-miR-675-3p
- hsa-miR-1262
- hsa-miR-15a-3p
- hsa-miR-548g-3p
- hsa-miR-181b-5p
- hsa-miR-4262
- hsa-miR-3142
- hsa-miR-181d-5p
- hsa-miR-1200
- hsa-miR-493-3p
- hsa-miR-3150a-3p

microRNA set: APOL6
